ClinVar Gene-Phenotype Associations
Organism: Homo sapiens
Source: Harmonizome
SNP-phenotype associations curated by ClinVar users from various sources

## Phosphate transport defect
Genes: SLC37A4

## Ventricular septal defect 1
Genes: GATA4

## Charcot-Marie-Tooth disease, recessive intermediate c
Genes: PLEKHG5

## Myasthenic syndrome, congenital, with tubular aggregates 2
Genes: DPAGT1

## Dementia familial British
Genes: ITM2B

## Factor V Hong Kong
Genes: F5

## Gaucher disease, atypical, due to saposin C deficiency
Genes: PSAP

## Nemaline myopathy 3, autosomal dominant or recessive
Genes: ACTA1

## Gaucher disease
A sphingolipidosis characterized by deficiency of the enzyme glucocerebrosidase which results in the accumulation of harmful quantities of the glycolipid glucocerebroside throughout the body, especially within the bone marrow, spleen and liver. (Human Disease Ontology, DOID_1926)
Genes: GBA1

## Pyruvate dehydrogenase E1-beta deficiency
Pyruvate dehydrogenase E1-beta deficiency is an extremely rare form of pyruvate dehydrogenase deficiency (PDHD, see this term) characterized by severe lactic acidosis, developmental delay and hypotonia. (Orphanet Rare Disease Ontology, Orphanet_255138)
Genes: PDHB

## Foveal hypoplasia and anterior segment dysgenesis
Genes: SLC38A8

## Familial multiple polyposis syndrome
Genes: APC

## Congenital central hypoventilation
Genes: ASCL1, PHOX2B

## Brachyrachia (short spine dysplasia)
Genes: TRPV4

## Hereditary factor IX deficiency disease
Genes: F9

## Deafness, autosomal recessive 91
Genes: SERPINB6

## Donnai Barrow syndrome
Donnai-Barrow syndrome (DBS) is a rare, often severe, multiple congenital malformation syndrome with typical facial dysmorphism, ocular findings, hearing loss, agenesis of the corpus callosum, and variable intellectual disability. Congenital diaphragmatic hernia (CDH) and/or omphalocele are common (see these terms). (Orphanet Rare Disease Ontology, Orphanet_2143)
Genes: LRP2

## Greenberg dysplasia
Genes: LBR

## Diamond-Blackfan anemia 10
Genes: RPS26

## Charcot-Marie-Tooth disease type 2K
Genes: GDAP1

## Triglyceride storage disease with ichthyosis
Genes: ABHD5

## Spinocerebellar ataxia, autosomal recessive 11
Genes: SYT14

## Cerebellar ataxia, mental retardation, and dysequilibrium syndrome 4
Genes: ATP8A2

## Androgen resistance syndrome
Genes: AR

## Usher syndrome, type 1
Genes: MYO7A

## Glycogen storage disease IV, congenital neuromuscular
Genes: GBE1

## Bardet-Biedl syndrome 17
Genes: LZTFL1

## Long QT syndrome 13
Genes: KCNJ5

## NEUROPATHY, HEREDITARY SENSORY, TYPE IC
Genes: SPTLC2

## Pyridoxal 5'-phosphate-dependent epilepsy
Genes: PNPO

